Organism: Macaca mulatta
Source: Gene Ontology annotations
Aspect: biological process
Evidence codes: IEA electronic annotation

Genes annotated directly (1):
- ATF2 (activating transcription factor 2): involved in, IEA

GO term: facial nucleus development
The process whose specific outcome is the progression of the facial nucleus over time, from its formation to the mature structure.
Identifier: GO:0021754
Parent terms: is a neural nucleus development; part of pons development
